Pregnancy Complications, Infectious
Rattus norvegicus, Rat Genome Database disease ontology annotations

The co-occurrence of pregnancy and an INFECTION. The infection may precede or follow FERTILIZATION.

Identifier: DOID:9008808
Synonyms: Infectious Pregnancy Complication; Pregnancies, Infectious Complications
Parent terms: is a Pregnancy Complications
Child terms with annotated genes: Parasitic Pregnancy Complications (2)
Evidence codes: IEP expression pattern

Genes annotated directly (1):
- Apoe (apolipoprotein E): treatment, IEP PMID:22341339

Further genes annotated to more specific terms (2):
Il10, Mir146a
